Organism: Bos taurus
Source: Gene Ontology annotations
Aspect: molecular function
Evidence codes: IEA electronic annotation

Genes annotated directly: enables, IEA (5):
DLD, GSR, TXNRD1, TXNRD2, TXNRD3

Further genes annotated to more specific terms (4):
- NXN (nucleoredoxin)
- PGK1 (phosphoglycerate kinase 1)
- SELENOT (selenoprotein T)
- TXNDC17 (thioredoxin domain containing 17)

GO term: oxidoreductase activity, acting on a sulfur group of donors, NAD(P) as acceptor
Catalysis of an oxidation-reduction (redox) reaction in which a sulfur-containing group acts as a hydrogen or electron donor and reduces NAD or NADP.
Identifier: GO:0016668
Synonyms: oxidoreductase activity, acting on NADH or NADPH, disulfide as acceptor; oxidoreductase activity, acting on NADH or NADPH, disulphide as acceptor; oxidoreductase activity, acting on sulphur group of donors, NAD or NADP as acceptor
Parent terms: is a oxidoreductase activity, acting on a sulfur group of donors
Child terms with annotated genes: dihydrolipoyl dehydrogenase (NADH) activity (1); glutathione-disulfide reductase (NADPH) activity (1); protein-disulfide reductase [NAD(P)H] activity (7)
